Organism: Sus scrofa
Source: Gene Ontology annotations
Aspect: molecular function
Evidence codes: IBA biological aspect of ancestor; IEA electronic annotation

Genes annotated directly (1):
- TACR2: enables, IBA; IEA

GO term: substance K receptor activity
Combining with substance K, the peptide His-Lys-Thr-Asp-Ser-Phe-Val-Gly-Leu-Met, to initiate a change in cell activity.
Identifier: GO:0016497
Synonyms: neurokinin A receptor activity; neuromedin L receptor activity
Parent terms: is a tachykinin receptor activity
